# Mouse 113 Pvalb

Organism: Mus musculus
Source: Enrichr library Allen Brain Atlas 10x scRNA 2021
Set type: marker genes of a cell type
Resource: https://portal.brain-map.org/

Up-regulated or higher (172):
Stip1 Adcyap1r1 Fkbp3 Kcnab3 Herpud1 Zfp385a Cisd2 Eef1e1 Mtres1 Nt5m mt-Co2 Eprs1 Krt222 Stambpl1 Rims4 Fmc1 Idh3b Spats2 Rnd2 Esrra Gm13889 Idnk Laptm4b Btbd3 Smim45
Vdac3 Cnih4 Itsn1 Fgf9 Cemip Cux1 Usp36 Ndufaf4 Bcl2l11 Dnajc15 Msantd2 Ndufb11 Wbp1l Ahsa1 Zfp260 Kcnk1 Ncoa3 Mrpl42 Clec16a Zfp398 Depdc5 Gm35188 Ndufc2 Gemin7 Afap1
Gsdme Arrb1 Sptlc2 Fez1 Tmem126a Acss2 Ank1 Sclt1 Esrrg Tsc22d3 Ndufaf2 Slc38a2 Ldhb Pacsin2 Ifitm10 Pxk mt-Atp8 Metap2 Sptb Coprs mt-Nd1 Slc3a2 Ubr2 Ndufa3 Fundc2
Srxn1 Gcsh Uqcc5 Sirt3 Tstd3 Wwp1 Rabac1 Klhl8 Lancl1 GM28285 Nfyc Dclk2 Supt3 Extl2 Timm17a Nacc2 Ndufv2 Nfkb1 Dlst Man1c1 Ccdc136 Acsl6 Dmac2 2300009A05Rik Phlda1
Mirg Sdhd Timm8a1 Kcna1 Slc25a5 Gfpt1 Plxnc1 Ndufa11 Polr2c Ttc39b Clip4 Ap4s1 Fabp3 Kctd17 Auh Ankrd34b Bcat1 Pals2 Bola3 Mbd3 Dnajc18 Grk3 Bckdhb Rnf144b Park7
Dcbld2 Man2a2 Ndufb8 Uqcrb Slc25a28 Rab3gap2 Mrpl12 Dock7 Eml2 Cerk Kazn Scrt1 Klf3 Gpr176 Pdhb Daam1 Kcnc3 Uqcrfs1 Fmn1 Atp5f1c Pex5 Ppp1cc Dexi Gm13629 Snrk
Lsm4 Tomm40 Dnajc27 Hapln4 Runx2 Lamtor4 Gars1 Vegfb Ddit3 Gcc2 Acsl3 Ndufa12 Kcnk3 Txndc12 Ppip5k2 Kdg4 Ubxn2a Sgpp1 Rab5if Mypop Chchd3 Eif2ak4

Down-regulated or lower (25):
- Frmpd4 (FERM and PDZ domain containing 4)
- Smim48 (small integral membrane protein 48)
- Ryr2 (ryanodine receptor 2, cardiac)
- Ctxn1 (cortexin 1)
- Cacna2d3 (calcium channel, voltage-dependent, alpha2/delta subunit 3)
- Prkcg (protein kinase C, gamma)
- Cacna1e (calcium channel, voltage-dependent, R type, alpha 1E subunit)
- Ralyl (RALY RNA binding protein-like)
- Kcnd3 (potassium voltage-gated channel, Shal-related family, member 3)
- Gap43 (growth associated protein 43)
- Lingo2 (leucine rich repeat and Ig domain containing 2)
- Scn3a (sodium channel, voltage-gated, type III, alpha)
- Marcks (myristoylated alanine rich protein kinase C substrate)
- Grid2 (glutamate receptor, ionotropic, delta 2)
- Enc1 (ectodermal-neural cortex 1)
- Marchf1 (membrane associated ring-CH-type finger 1)
- Dync1i1 (dynein cytoplasmic 1 intermediate chain 1)
- Ano3 (anoctamin 3)
- Vxn (vexin)
- Tmsb10 (thymosin beta 10)
- Nfib (nuclear factor I/B)
- Pcsk2 (proprotein convertase subtilisin/kexin type 2)
- Cdk14 (cyclin dependent kinase 14)
- GM26848
- Snca (synuclein, alpha)
